# somitogenesis

Organism: Bos taurus
Source: Gene Ontology annotations
Aspect: biological process
Evidence codes: IBA biological aspect of ancestor; IEA electronic annotation; ISS sequence or structural similarity

The formation of mesodermal clusters that are arranged segmentally along the anterior posterior axis of an embryo.

Genes annotated directly (4):
- CRB2 (crumbs cell polarity complex component 2): involved in, ISS; IEA
- FOXB1 (forkhead box B1): involved in, ISS; IEA
- LFNG (LFNG O-fucosylpeptide 3-beta-N-acetylglucosaminyltransferase): involved in, ISS
- TBX18 (T-box transcription factor 18): involved in, IBA

Genes annotated directly: involved in, IEA (6):
- DLL1 (delta like canonical Notch ligand 1)
- FOXC1 (forkhead box C1)
- FOXC2 (forkhead box C2)
- NKX3-1 (NK3 homeobox 1)
- PLXNA2 (plexin A2)
- SEMA3C (semaphorin 3C)

Further genes annotated to more specific terms (3):
COBL, MESP1, MESP2

Identifier: GO:0001756
Synonyms: formation of mesodermal clusters
Parent terms: is a anterior/posterior pattern specification; is a segmentation; is a anatomical structure formation involved in morphogenesis; part of chordate embryonic development; part of somite development
Child terms with annotated genes: somite specification (1); somite rostral/caudal axis specification (2)
